Organism: Homo sapiens
Source: KEA3, ARCHS4.coexp library
Content: genes co-expressed with the kinase across public RNA-seq samples

Co-expressed genes (300):
AGAP3 CTIF FAM131B NCS1 FAM168A ELAVL3 GRIK5 LMTK3 PDZD4 GABBR1 ADAM22 ANKRD24 KCNC3 FAM171A2 CLSTN1 MBP TAGLN3 SMIM10L2A CNTNAP1 ATP2B2 SYNGR1 B4GALNT4 PITPNM3 CA11 KCNA2
PSD3 SLC12A5 RAB3A SLC6A17 KBTBD11 SV2B IGSF8 DDN RAPGEF4 CDK5R1 MEGF8 OPCML WNK2 NFASC IDS TMEM151A KIF1A NMNAT2 ADCY1 MCF2L PRKCG CAMKK1 ATN1 PI4KA LYNX1
PRRT1 CDH22 MDGA1 KNDC1 CERS1 ATP13A2 PPP2R5B KIF5A CACNG7 FBXO41 NGEF RAP1GAP SYN1 DOCK3 OLFM1 CTXN1 FAM163B RBFOX3 FAIM2 CPLX2 GRIN1 RIMS3 CAMK2B PIANP ARHGEF4
NAPB STX1A TEF PDXP STXBP1 APBB1 TOM1L2 CORO2B PGBD5 SLC22A17 APC2 TMOD2 LRP3 MAP6 THRA SEPTIN5 NPTX1 KCNC1 MAP3K10 CHD5 SNCB CAMK2A STMN4 NPTXR LHFPL4
EPB41L1 PIP5K1C ABR DNM1 DYNLL2 APBA1 CLIP3 SYT7 IQSEC3 REEP2 ARHGEF25 CADM3 NCAM1 UNC13A SLC25A23 KIF5C NRXN2 TMEM130 CASKIN1 NSMF KCNJ9 CALM3 PHF24 TAFA5 CTNND2
UNC5A ENHO KCNJ4 ADGRB2 RAB6B SPTBN4 LRRC4B LRTM2 CNIH2 SLC25A22 CELF3 ADAM11 TMEM59L DNAJC6 GIT1 CEND1 PKD1 ARHGDIG SEPTIN3 TNPO2 MTSS2 DLGAP3 GPR162 CPLX1 FAM219A
ATP1A3 PRR36 PTPN5 PAQR6 SYN2 NLGN2 SYT11 PALM B4GAT1 KCNH3 PPP2R2C RPH3A PPFIA4 DIRAS1 CLSTN3 B3GAT1 AK5 ARHGAP33 PLEKHB1 KIF1B BSN SMIM10L2B SLC17A7 KLC2 GRIN2C
SCN2B CAMKV MAPK8IP2 NCDN TTC9B SEZ6L2 CELSR3 ADGRB1 MAPRE3 DTX3 MAP1A HCN2 DNAJB2 RIMS4 PRRT2 MAPK8IP3 DUSP8 CADM4 DIRAS2 SLC8A2 SH3GL2 SCAMP5 SV2A RASGRF1 HPCA
TTBK1 RNF112 PHYHIP GDI1 ASPHD1 YWHAG MPPED1 APBA2 IQSEC2 MTURN EVI5L ATP9A KCNQ2 PACSIN1 TMEM151B SPTBN2 HRH3 GABBR2 CAMKK2 RUNDC3A SNPH ELFN2 NXPH3 ATP2B3 CALY
SULT4A1 HPCAL4 KCNT1 NYAP1 ACAP3 LINGO1 MAPT SCRT1 DLGAP1 KCNN1 CELF5 BRSK1 DAB2IP GAS7 PIP4K2B SPTAN1 SEPTIN4 CAMK2N1 SNAP91 MGAT5B JPH4 GABRD RGS11 VSTM2L CRTC1
TUBB4A PNCK NSG2 ENO2 LMTK1 GALNT9 STMN3 VAMP2 PRKAR1B ARNT2 ATCAY CHRM1 CDK5R2 SHANK1 PSD FBXL16 KCNS1 MGAT3 KIF3C KIAA0513 ZNF358 SHC3 SRRM3 TPPP ADGRL1
NDRG2 JPH3 GPRIN1 DLG4 MAPK8IP1 TMEM179 CHST1 SRCIN1 AGAP1 NDRG4 LGI3 STX1B ABCA2 ASPNAT GNAO1 AGAP2 SYNGAP1 RBFOX1 MAP2 MAPK11 NRGN PPFIA3 APLP1 PNMA8B SYP

Kinase: BRSK2 (BR serine/threonine kinase 2)
